# MP_ABNORMAL_ORAL_MUCOSA_MORPHOLOGY

Organism: Mus musculus
Source: MSigDB 2026.2.Mm, Mammalian Phenotype Ontology

any structural anomaly of the mucous membrane that lines the inside of the mouth and consists of stratified squamous epithelium termed oral epithelium and an underlying connective tissue termed lamina propria

Members (15):
Aldh1a3, Arhgap29, Cdkn1a, Dsg3, Dsp, Dspp, Fgf10, Ibsp, Krt13, Krt4, Sfn, Tbx1, Tbx22, Traf3ip2, Trp53

Exact source: MP:0003745
